Organism: Homo sapiens
Source: Enrichr library DisGeNET
Set type: genes associated with a disease
Resource: https://www.disgenet.org

Genes (28):
- ATL3 (atlastin GTPase 3)
- BLNK (B cell linker)
- CCL2 (C-C motif chemokine ligand 2)
- CD79A (CD79a molecule)
- CD79B (CD79b molecule)
- CYBA (cytochrome b-245 alpha chain)
- CYBB (cytochrome b-245 beta chain)
- DNMT1 (DNA methyltransferase 1)
- HBB (hemoglobin subunit beta)
- HPGD (15-hydroxyprostaglandin dehydrogenase)
- IFNGR1 (interferon gamma receptor 1)
- IGHM (immunoglobulin heavy constant mu)
- IGLL1 (immunoglobulin lambda like polypeptide 1)
- IL1RN (interleukin 1 receptor antagonist)
- ITGB2 (integrin subunit beta 2)
- LPIN2 (lipin 2)
- LRRC8A (leucine rich repeat containing 8 VRAC subunit A)
- LTBR (lymphotoxin beta receptor)
- NCF1 (neutrophil cytosolic factor 1)
- NCF2 (neutrophil cytosolic factor 2)
- NTRK1 (neurotrophic receptor tyrosine kinase 1)
- PIK3R1 (phosphoinositide-3-kinase regulatory subunit 1)
- RETREG1 (reticulophagy regulator 1)
- SLCO2A1 (solute carrier organic anion transporter family member 2A1)
- SPTLC2 (serine palmitoyltransferase long chain base subunit 2)
- TCF3 (transcription factor 3)
- TCIRG1 (T cell immune regulator 1, ATPase H+ transporting V0 subunit a3)
- TLR2 (toll like receptor 2)

Set: Infection of bone
